# ICD10:Q031

Organism: Homo sapiens
Source: DISEASES (Jensen lab), knowledge channel; confidence from 1 to 5

Genes annotated directly (3):
- FOXC1 (forkhead box C1): confidence 5, MedlinePlus
- ZIC1 (Zic family zinc finger 1): confidence 5, MedlinePlus
- ZIC4 (Zic family zinc finger 4): confidence 5, MedlinePlus
